GO term: HNK-1 sulfotransferase activity
Species: Mus musculus
Database: Gene Ontology annotations
Description: Catalysis of the synthesis of the HKK-1 carbohydrate epitope; adds a sulfate group to a precursor, GlcA-beta-(1->3)-Gal-beta-(1->4)-GlcNAc-beta-(1->R), forming sulfo-3GlcA-beta-(1->3)-Gal-beta-(1->4)-GlcNAc-beta-(1->R).
Identifier: GO:0016232
Synonyms: HNK-1 sulphotransferase activity
Parent terms: is a sulfotransferase activity
Aspect: molecular function
Evidence codes: ISO sequence orthology

Genes annotated directly (1):
- Chst10 (carbohydrate sulfotransferase 10): enables, ISO
